Organism: Homo sapiens
Source: ChEA3 tissue library, breast
Content: genes co-expressed with the factor in samples of this tissue

Co-expressed genes (300):
ZNF48, PATZ1, ZNF687, PRMT6, GTF3C1, MAZ, ZNF646, SETDB1, SMARCD2, ZNF768, DNPEP, UBFD1, FOXA1, KIF22, TBX2, PSMD6, TRIM37, FAM120AOS, HEATR6, ADRA2C, SF3B3, BOLA1, STARD10, RNF40, ZNF398,
AKT1, GRHL2, CENPB, CXXC5, PI4KB, ZBTB42, RPS6KB1, ZSWIM5, KRT18, PPP4C, FBP1, EIF3C, ZNF512B, PPM1D, ZNF79, PRRT3, BCAS3, EMP2, MYO5C, CDC50B, ANGEL1, DDX23, MCRS1, APPBP2, MOAP1,
FLYWCH2, FTSJ3, SULF2, HIPK1, MKS1, CACNG4, EARS2, DYNLL2, RNF223, TUBD1, DBNDD1, LARGE1, RMND5B, TARBP2, ZNF786, TBC1D30, CFAP276, BRAT1, USP32, RNF32, GFRA1, PIK3C2B, BRIP1, ZNF217, NCOA3,
TM7SF2, SMG8, TJP3, GFER, UBN1, THEM6, DHX38, ENSA, APH1A, CDH1, B3GALNT1, SERTAD3, DCLRE1B, TLK2, CERS2, ZNF572, DIDO1, TFAP2C, INTS2, RAB15, CYB561, IPO4, ZNF263, NUDT16L1, PTPA,
MSX2, CEP15, CSDE1, TBC1D10B, TYW2, NDUFB10, SEPHS2, NUP210, PRPF6, CHMP1A, MREG, ATXN7L3B, ZFP62, UFSP1, NRAS, ABAT, GOLT1A, ISOC1, PREX1, THOC7, SPATA2L, SLC9A2, NELFCD, SAPCD2, ZC3H4,
DHX40, FREM2, PSPC1, AC004754.3, YTHDF1, PDPK1, ATXN1L, GNB2, TSPYL5, CHD6, TSPYL1, ESRP2, CABLES2, DTNA, PPM1H, SPATA13, EIF4B, BAMBI, MTMR4, IQCE, BEND3P1, NRCAM, CHD8, SPTSSB, FAM234A,
DCTN5, NSD1, YBX2, BMP7, DRC4, TACO1, ATP9A, AP4E1, KRT8, GPR27, CAMSAP1, TFPT, CCDC85C, TUFM, RXRA, HMGN1, PPP1R26, FBXL19, SHROOM2, CDC42BPB, CHD4, DPP3, ADAMTS19, IL17D, RBAK,
SIKE1, RNF151, ANXA9, MISP, DNAJA3, FAM174B, MRPS34, MTND4P15, UBTF, NMD3, LEO1, RP5-1065J22.4, HCN2, SYT7, MAP7, FRAT2, ATMIN, TSEN54, ZMYND11, ASCL2, CBX8, DCAF7, OSR2, TOP2B, FNDC10,
MED13, HOMEZ, MACROH2A2, CACNA1H, RAD51C, AP1G1, BCAS2, EPHA7, MTCO1P55, SLC25A6, KRT8P45, ZNF446, AP1M2, ZXDC, EEF1A2, HOXC13, CBS, POLG2, CNNM3, PPP1R37, MEMO1P4, GTF2IP4, GTF2I, RP1-241P17.7, MBTPS1,
RMND1, SLC37A1, AAMP, CBFA2T3, PAGR1, IGSF3, PPP1CA, TIMELESS, LPCAT1, KRT18P64, ZNF324B, PACS2, SYTL5, RPS6KL1, RP11-480G7.2, NIPSNAP1, CCDC121, MPG, ZNRF1, GSE1, NHP2, RAB11FIP3, EPB41L5, RARG, ZNF174,
LSM14B, DCAF11, GRWD1, GLYR1, MTND4LP7, HENMT1, SEZ6L2, LMBR1, C14orf132, G6PD, BRF1, ARPP19, RAB3D, VHL, RAP1GAP, KLHL36, VAPB, KRT18P28, NOC2LP1, DSCAM, ZNF627, TMEM205, RNF139, CNNM4, SIN3A,
TAOK2, SYTL2, SEMA4C, CCDC170, TICRR, CTCF, PPP1R13B, HOXA11, CASTOR3P, GNA14, ZNF12, TBL3, C17orf58, KDM5B, EEF2, PLEKHF2, USP7, ARFGAP2, NGRN, LRATD2, DNAJC14, PIEZO1, RGS9BP, PPP1R3D, ALG1L1P

Transcription factor: ZNF629 (zinc finger protein 629)
